# GOBP_NEGATIVE_REGULATION_OF_PROTEIN_EXPORT_FROM_NUCLEUS

Organism: Mus musculus
Source: MSigDB 2026.2.Mm, GO biological process

negative regulation of protein export from nucleus

Members (9):
- Hdac3 (histone deacetylase 3)
- Csprs (component of Sp100-rs)
- Fam76b (family with sequence similarity 76, member B)
- Park7 (Parkinson disease (autosomal recessive, early onset) 7)
- Sp100 (nuclear antigen Sp100)
- Rangap1 (RAN GTPase activating protein 1)
- Txn1 (thioredoxin 1)
- Cdk5 (cyclin dependent kinase 5)
- Bard1 (BRCA1 associated RING domain 1)

Exact source: GO:0046826
